Organism: Mus musculus
Source: Rat Genome Database disease ontology annotations
Evidence codes: IMP mutant phenotype

Genes annotated directly (1):
- Cxcl2 (C-X-C motif chemokine ligand 2): IMP PMID:20065113

Further genes annotated to more specific terms (1):
- Spink1 (serine peptidase inhibitor, Kazal type 1)

Disease: Bordetella Infections
Infections with bacteria of the genus BORDETELLA.
Identifier: DOID:9007021
Synonyms: bordetella infection; Bordetella Infectious disease
Parent terms: is a Gram-Negative Bacterial Infections
Child terms with annotated genes: pertussis (1)
